Structure: larval TrpA1 BCP neuron
Species: Drosophila melanogaster
Database: Alliance of Genome Resources curated wild-type expression
Description: Neuron that expresses TrpA1 and has a cell body in the posterior part of the central region of the larval brain.
Identifier: FBbt:00047257
Parent terms: is a supraesophageal ganglion neuron; is a larval TrpA1 neuron; is a larval CNS neuron

Genes expressed here (1):
- amon (amontillado): (third instar larval stage, in situ reporter) PMID:27749829
